Organism: Mus musculus
Source: Gene Ontology annotations
Aspect: biological process
Evidence codes: IDA direct assay; IGI genetic interaction; IMP mutant phenotype; ISO sequence orthology

Genes annotated directly (7):
- Shh (sonic hedgehog signaling molecule): acts upstream of or within, ISO (part of prostate gland development) PMID:12221011
- Wnt2b (wingless-type MMTV integration siteWNT): acts upstream of or within, IDA (occurs in ureteric bud) PMID:11507767
- Tnc (tenascin C): acts upstream of or within, IMP (part of prostate gland development; occurs in prostate epithelium) PMID:18950615; IMP (part of prostate gland development; occurs in prostate gland smooth muscle) PMID:18950615
- Fgf10 (fibroblast growth factor 10): acts upstream of or within, IDA (part of lung development) PMID:15531758
- Foxa1 (forkhead box A1): acts upstream of or within, IGI with Shh (part of prostate gland development; occurs in prostate gland) PMID:15987773
- Hoxa5 (homeobox A5): acts upstream of or within, IMP (occurs in mammary gland fat) PMID:16607641; IMP (occurs in mammary gland alveolus) PMID:16607641
- Wnt5a (WNT family member 5A): acts upstream of or within, IMP (occurs in uterine gland) PMID:15073149

Further genes annotated to more specific terms (5):
Fgf7, Fgfr1, Hgf, Met, Mir875

GO term: mesenchymal-epithelial cell signaling
Any process that mediates the transfer of information from a mesenchymal cell to an epithelial cell where it is received and interpreted.
Identifier: GO:0060638
Synonyms: mesenchymal-epithelial cell signalling
Parent terms: is a cell-cell signaling
Child terms with annotated genes: positive regulation of dentin-containing tooth bud formation by mesenchymal-epithelial signaling (1); regulation of branching involved in salivary gland morphogenesis by mesenchymal-epithelial signaling (5)
